Organism: Gallus gallus
Source: miRDB v6.0
Method: targets predicted by MirTarget, scored from 50 to 100; a score above 80 is most likely real

Predicted targets, score 80 to 90 (41):
ABCG4 ANP32E ARL3 BRSK1 BZW1 CHGA CSMD2 CTNND1 DEAF1 EXOC6B FHL5 GATA4 GGA3 HOXD3 KCNH5 KLHL11 LOC418667 LSAMP MOGAT2 MYL4 NBEA NCBP3 NTRK2 NTRK3 POU2F1
REEP5 RPH3AL RUNX1T1 SENP7 SH3PXD2A SLC9A9 SLMAP SMC3 SMIM20 SRM TAFA3 THOP1 TNFAIP1 ULK1 VEGFRKDRL XKR6

Predicted targets, score 90 to 100 (11):
- HIC2 (hypermethylated in cancer 2)
- ANKS3 (ankyrin repeat and sterile alpha motif domain containing 3)
- SPRED2 (sprouty related EVH1 domain containing 2)
- SAMD4A (sterile alpha motif domain containing 4A)
- HMP19 (HMP19 protein)
- RPL37A (ribosomal protein L37a)
- CLINT1 (clathrin interactor 1)
- CPLX2 (complexin 2)
- SOGA1 (suppressor of glucose, autophagy associated 1)
- CREBBP (CREB binding protein)
- MGAT3 (beta-1,4-mannosyl-glycoprotein 4-beta-N-acetylglucosaminyltransferase)

Transcript models since retired from RefSeq, score 80 or more (62):
XM_015286603, XM_015285194, XM_015286063, XM_015275148, XM_015293022, XM_015286605, XM_015293025, XM_015298208, XM_015288813, XM_015286609, XM_015293033, XM_015287755, XM_015297124, XM_004942264, XM_015293034, XM_015293019, XM_015284671, XM_001234633, XM_015280568, XM_015286601, XM_015289586, XM_004935896, XM_015293039, XM_015293032, XM_015293020,
XM_015293027, XM_015293018, XM_015285185, XM_015298207, XM_015289589, XM_015293038, XM_015293026, XM_015296119, XM_015286604, XM_015291982, XM_015286423, XM_015275146, XM_015293035, XM_015275147, XM_004946704, XM_015299187, XM_015275648, XM_015287902, XM_015299190, XM_004941619, XM_420892, XM_015286606, XM_015293030, XM_015297109, XM_015293037,
XM_015285179, XM_015293023, XM_015286602, XM_004946702, XM_417326, XM_004941621, XM_015299189, XM_015289592, XM_015275149, XM_015293036, XM_015293028, XM_003642394

microRNA: gga-miR-1614-3p
